Disease: pulmonary emphysema
Species: Saccharomyces cerevisiae S288C
Database: Alliance of Genome Resources disease annotations
Description: A chronic obstructive pulmonary disease that is characterized by permanent enlargement of air spaces distal to the terminal bronchioles and the destruction of the alveolar walls.
Identifier: DOID:9675
Synonyms: Centriacinar Emphysema; centriacinar emphysemas; Centrilobular Emphysema; centrilobular emphysemas; Focal Emphysema; focal emphysemas
Parent terms: is a chronic obstructive pulmonary disease; is a Emphysema
Evidence codes: IEA electronic annotation

Associated genes (4):
- HMX1 (Hmx1p): implicated via orthology, IEA based on HMOX1 (Hsa)
- GSH1 (glutamate--cysteine ligase): implicated via orthology, IEA based on Gclc (Rno)
- MUS81 (Mus81p): implicated via orthology, IEA based on Mus81 (Mmu)
- RPD3 (histone deacetylase RPD3): marker via orthology, IEA based on Hdac2 (Rno)
